Organism: Drosophila melanogaster
Source: Gene Ontology annotations
Aspect: biological process
Evidence codes: IMP mutant phenotype; TAS traceable author statement

Genes annotated directly (5):
- Ptp99A (Protein tyrosine phosphatase 99A): involved in, TAS PMID:9529614
- if (inflated): involved in, IMP PMID:17537798
- mew (multiple edematous wings): involved in, IMP PMID:17537798
- tutl (turtle): involved in, IMP PMID:19686588
- p130CAS (p130CAS): involved in, IMP PMID:17537798

Further genes annotated to more specific terms (7):
pbl, beat-Ia, tok, RhoGAPp190, beat-Ic, trol, Ptp69D

GO term: axonal defasciculation
Separation of axons away from a bundle of axons known as a fascicle.
Identifier: GO:0007414
Parent terms: is a neuron recognition; part of axon development
Child terms with annotated genes: defasciculation of motor neuron axon (8)
